oculopharyngodistal myopathy 1
Rattus norvegicus, Alliance of Genome Resources disease annotations

An oculopharyngodistal myopathy that is characterized by adult-onset ptosis, external ophthalmoplegia, facial muscle weakness, distal limb muscle weakness and atrophy, and pharyngeal involvement, resulting in dysphagia and dysarthria, and that has material basis in heterozygous trinucleotide repeat expansion (CGG) in the 5-prime untranslated region of the LRP12 gene on chromosome 8q22.

Identifier: DOID:0081297
Synonyms: OPDM1
Parent terms: is a autosomal dominant disease; is a oculopharyngodistal myopathy
Evidence codes: IEA electronic annotation

Associated genes (1):
- Lrp12 (LDL receptor related protein 12): implicated via orthology, IEA based on LRP12 (Hsa)
